Phenotype: inviable elongated mononucleate cell during nitrogen starvation
Species: Schizosaccharomyces pombe
Database: PomBase single-locus phenotype annotations
Description: A cell phenotype in which a cell is inviable, elongated, i.e. has a greater length and length:diameter ratio than normal, and has one nucleus when the cell is subject to nitrogen starvation.
Identifier: FYPO:0007435
Synonyms: inviable elongated mononucleate cell during nitrogen depletion; inviable elongated mononucleate cell during nitrogen deprivation
Parent terms: is a elongated cell during nitrogen starvation

Genes whose perturbation gives this phenotype (5):
- cdr1 (serine/threonine protein kinase (NIM1 family) Cdr1/Nim1): cdr1-34 (unknown, Not assayed or wild type, microscopy) PMID:12399381
- cdr2 (serine/threonine protein kinase Cdr2): cdr2-i1 (unknown, Not assayed or wild type, microscopy) PMID:12399381
- res2 (MBF transcription factor complex subunit Res2): res2-i1 (unknown, Not assayed or wild type, microscopy) PMID:12399381
- sal3 (karyopherin/importin beta family nuclear import signal receptor Sal3): sal3-33 (unknown, Not assayed or wild type, microscopy) PMID:12399381
- sty1 (mitogen-activated protein kinase Sty1): sty1delta (deletion, microscopy) PMID:12399381
